Gene list: Waldenstrom macroglobulinemia
Species: Homo sapiens
Database: Enrichr library Rare Diseases GeneRIF ARCHS4 Predictions
Set type: genes associated with a disease
Resource: https://www.ncbi.nlm.nih.gov/gene/about-generif

Genes (200):
DHX58, HCK, RELT, SH3BP1, FGR, THEMIS2, C5AR1, GRK2, TFEB, APOBR, ADGRE2, ISG20, STK40, RNF19B, CD53, TYMP, SLC43A2, IL10RA, CYBA, SIGLEC9, PARP10, ARRB2, TRAF1, LITAF, NADK,
ZNFX1, AMPD3, PARP14, EHBP1L1, GRK6, NFAM1, RELB, NBEAL2, CSK, ZC3H12A, AP5B1, SLAMF7, NCKAP1L, PLEKHO1, DOCK2, CYTH1, ALOX5, LCP1, MX2, DOK3, HCLS1, OGFR, MAN2B1, TNIP1, SQOR,
ARHGAP4, TNFAIP2, SMAP2, ARHGAP27, EFHD2, PLCB2, SIPA1, GNAI2, CCR5, TBXAS1, CDC42SE1, ADGRE5, CSF2RB, ARHGAP45, FPR2, AKNA, VSIR, IRF7, RAC2, TNFRSF1B, OSCAR, LILRB1, LGALS9, PLEK, TRIM25,
LYN, RASSF5, ADORA2A, EHD1, IRF1, FMNL1, STAT6, IRF9, CHST15, CYTH4, RNF149, GPR132, WAS, STX11, CLEC4E, HLA-B, ELF4, ARAP1, HLA-A, IFNGR2, SHKBP1, BCL3, ARHGAP25, LSP1, NOD2,
TYK2, EMILIN2, CCR1, TGFB1, MYO1F, IL6R, RPS6KA1, STAT5A, PARP12, CEBPB, AQP9, SELPLG, PTPRC, ICAM1, NCF1, CD4, TAP1, VASP, ARHGAP30, PIK3AP1, ZDHHC18, LILRA6, TICAM1, TLR4, IL4R,
SBNO2, PTAFR, NCF1C, PLEKHO2, SPI1, DDX60L, VAV1, NINJ1, UNC93B1, ACSL1, SECTM1, PIM3, NFKBIE, CD40, STXBP2, HELZ2, TLR8, GRAMD1A, LAPTM5, APBB1IP, PPP1R18, TLR2, LRRC25, IRF5, EVI2B,
ADAM8, MAPKAPK2, FERMT3, CASP5, PIK3CD, PRKCD, NFKB2, NCF2, HLA-E, PLAUR, GPR84, TCIRG1, LILRB2, OAS2, GBP2, TNFRSF14, MYO1G, NFKB1, MGAT1, NCF1B, LILRB3, DOCK8, ITGAX, PIK3R5, PILRA,
ELL, TNFAIP8, IL17RA, LCP2, NLRC5, RUNX3, CD274, MAP2K3, CTSS, RIN3, GPSM3, RHOG, AOAH, WIPF1, GMIP, PTK2B, CORO1A, CASP4, NCF4, SLC15A3, PTPN6, MYO9B, MSC, CD48, MOB3A
